GO term: protection from natural killer cell mediated cytotoxicity
Species: Bos taurus
Database: Gene Ontology annotations
Description: The process of protecting a cell from natural killer cell mediated cytotoxicity.
Identifier: GO:0042270
Synonyms: protection from natural killer cell mediated cell death; protection from natural killer cell mediated cell killing; protection from NK cell mediated cell death; protection from NK cell mediated cell killing; protection from NK cell mediated cytotoxicity
Parent terms: is a negative regulation of natural killer cell mediated cytotoxicity
Aspect: biological process
Evidence codes: IEA electronic annotation

Genes annotated directly (1):
- SERPINB9 (serpin family B member 9): involved in, IEA
